meiotic DNA integrity checkpoint signaling
Dictyostelium discoideum, Gene Ontology annotations

A signal transduction process that controls cell cycle progression in response to changes in DNA structure by monitoring the integrity of the DNA during meiosis. The DNA integrity checkpoint begins with detection of DNA damage, defects in DNA structure or DNA replication, and ends with signal transduction.

Identifier: GO:0044778
Synonyms: meiotic DNA integrity checkpoint
Parent terms: is a DNA integrity checkpoint signaling; is a meiotic cell cycle checkpoint signaling
Aspect: biological process
Evidence codes: IBA biological aspect of ancestor

Genes annotated directly (1):
- hus1 (checkpoint clamp complex protein): involved in, IBA
